Organism: Homo sapiens
Source: MSigDB 2026.2.Hs, Human Phenotype Ontology

Members (5):
- GRN (granulin precursor)
- PTRHD1 (peptidyl-tRNA hydrolase domain containing 1)
- TRANK1 (tetratricopeptide repeat and ankyrin repeat containing 1)
- ATP7B (ATPase copper transporting beta)
- TDO2 (tryptophan 2,3-dioxygenase)

Set: HP_AMPLIFICATION_OF_SOCIAL_INTERACTIONS
Amplification of social interactions. A increase in the tendency of a person to seek or maintain social connections or interactions with others compared to previous norms for an individual. [PMID:18622776, PMID:27862615]
Exact source: HP:5200212
